Organism: Rattus norvegicus
Source: Reactome, Enrichment Map gene sets
Note: members projected from human orthologs

Genes (4):
Dbh, Ddc, Pnmt, Th

Pathway: Catecholamine biosynthesis
Identifier: 10185155
